Organism: Danio rerio
Source: FishEnrichr library GO Biological Process GeneRIF Predicted zscore
Set type: genes predicted for the term from their co-expression with genes already linked to it

Genes (82):
- actc2 (actin, alpha, cardiac muscle 2)
- actn2b (actinin, alpha 2b)
- adgra2 (adhesion G protein-coupled receptor A2)
- alcama (activated leukocyte cell adhesion molecule a)
- aqp8a.1 (aquaporin 8a, tandem duplicate 1)
- avpr1aa (arginine vasopressin receptor 1Aa)
- bmp10 (bone morphogenetic protein 10)
- cap2 (cyclase associated actin cytoskeleton regulatory protein 2)
- cav1 (caveolin 1)
- cav3 (caveolin 3)
- cdh2 (cadherin 2, type 1, N-cadherin (neuronal))
- cdh5 (cadherin 5)
- cdon (cell adhesion associated, oncogene regulated)
- dlst (dihydrolipoamide S-succinyltransferase)
- dtnba (dystrobrevin, beta a)
- dusp6 (dual specificity phosphatase 6)
- ednraa (endothelin receptor type Aa)
- eng (endoglin)
- fgf3 (fibroblast growth factor 3)
- fgfrl1a (fibroblast growth factor receptor like 1a)
- gapdh (glyceraldehyde-3-phosphate dehydrogenase)
- gas6 (growth arrest specific 6)
- gata4 (GATA binding protein 4)
- gata5 (GATA binding protein 5)
- gata6 (GATA binding protein 6)
- ghrb (growth hormone receptor b)
- gna12a (G protein subunit alpha 12a)
- heg1 (heart development protein with EGF like domains 1)
- hgfa (hepatocyte growth factor a)
- hspb11 (heat shock protein, alpha-crystallin-related, b11)
- hspb7 (heat shock protein family B (small) member 7)
- il6st (interleukin 6 cytokine family signal transduce)
- inppl1a (inositol polyphosphate phosphatase like 1a)
- itga5 (integrin subunit alpha 5)
- jam3b (junctional adhesion molecule 3b)
- kank3 (KN motif and ankyrin repeat domains 3)
- kcnh6a (potassium voltage-gated channel subfamily H member 6a)
- ldb3a (LIM domain binding 3a)
- lrrc39 (leucine rich repeat containing 39)
- macf1a (microtubule actin crosslinking factor 1a)
- mcamb (melanoma cell adhesion molecule b)
- mef2ca (myocyte enhancer factor 2ca)
- mical2a (microtubule associated monooxygenase, calponin and LIM domain containing 2a)
- msrb3 (methionine sulfoxide reductase B3)
- mustn1b (musculoskeletal, embryonic nuclear protein 1b)
- myh10 (myosin, heavy chain 10, non-muscle)
- myo18aa (myosin XVIIIAa)
- myo18ab (myosin XVIIIA b)
- myo1cb (myosin Ic, paralog b)
- myo1ea (myosin IEa)
- nkx2-5 (NK2 homeobox 5)
- nme2b.2 (NME/NM23 nucleoside diphosphate kinase 2b, tandem duplicate 2)
- notch1b (notch receptor 1b)
- nppa (natriuretic peptide A)
- nppb (natriuretic peptide B)
- pgk1 (phosphoglycerate kinase 1)
- plekha7a (pleckstrin homology domain containing A7a)
- popdc1 (popeye domain cAMP effector 1)
- popdc2 (popeye domain cAMP effector 2)
- ppp2r3a (protein phosphatase 2, regulatory subunit B'', alpha)
- rbm24a (RNA binding motif protein 24a)
- rnf207b (ring finger protein 207b)
- rock2a (rho-associated, coiled-coil containing protein kinase 2a)
- slc18a2 (solute carrier family 18 member 2)
- smyd1b (SET and MYND domain containing 1b)
- stac3 (SH3 and cysteine rich domain 3)
- tbx20 (T-box transcription factor 20)
- tbx5a (T-box transcription factor 5a)
- tgfb2 (transforming growth factor, beta 2)
- tgfb3 (transforming growth factor, beta 3)
- tmem88a (transmembrane protein 88 a)
- tnnt2a (troponin T type 2a (cardiac))
- tpm4a (tropomyosin 4a)
- trim63a (tripartite motif containing 63a)
- trpv4 (transient receptor potential cation channel, subfamily V, member 4)
- unc45b (unc-45 myosin chaperone B)
- uqcrb (ubiquinol-cytochrome c reductase binding protein)
- vclb (vinculin b)
- vdac2 (voltage-dependent anion channel 2)
- wnt2bb (wingless-type MMTV integration site family, member 2Bb)
- wwtr1 (WW domain containing transcription regulator 1)
- zeb1b (zinc finger E-box binding homeobox 1b)

Gene set: regulation of cardiac muscle contraction (GO:0055117)
